pulpitis
Drosophila melanogaster, Alliance of Genome Resources disease annotations

A dental pulp disease characterized by inflammation.

Identifier: DOID:11121
Synonyms: endodontic inflammation; endodontic inflammations; pulpitides
Parent terms: is a dental pulp disease
Evidence codes: IEA electronic annotation

Associated genes (3):
- Tehao (tehao): marker via orthology, IEA based on Tlr4 (Rno)
- Tl (Toll): marker via orthology, IEA based on Tlr4 (Rno)
- Tollo (tollo): marker via orthology, IEA based on Tlr4 (Rno)
